Organism: Gallus gallus
Source: Gene Ontology annotations
Aspect: molecular function
Evidence codes: IBA biological aspect of ancestor; IEA electronic annotation; ISS sequence or structural similarity

Genes annotated directly (2):
- ACO1 (aconitase 1, soluble): enables, IBA; IEA
- SDHB: enables, ISS

GO term: 3 iron, 4 sulfur cluster binding
Binding to a 3 iron, 4 sulfur (3Fe-4S) cluster; this cluster consists of three iron atoms, with the inorganic sulfur atoms found between the irons and acting as bridging ligands. It is essentially a 4Fe-4S cluster with one iron missing.
Identifier: GO:0051538
Synonyms: 3 Fe 4 S cluster binding; 3 iron, 4 sulphur cluster binding; 3Fe-4S cluster binding; iron-sulfur cluster 3Fe-4S binding; iron-sulphur cluster 3Fe-4S binding; triiron tetrasulfide cluster binding
Parent terms: is a iron-sulfur cluster binding
